Organism: Rattus norvegicus
Source: Rat Genome Database disease ontology annotations
Evidence codes: ISO sequence orthology

Genes annotated directly (14):
- Rgs2 (regulator of G-protein signaling 2): ISO from CTD PMID:18347610
- Bche (butyrylcholinesterase): ISO from CTD PMID:30410011
- Slc18a2 (solute carrier family 18 member A2): ISO from CTD PMID:34774656
- Abcb1a (ATP binding cassette subfamily B member 1A): ISO from CTD PMID:26457621
- Atp13a2 (ATPase cation transporting 13A2): ISO from CTD PMID:22285144
- Gdnf (glial cell derived neurotrophic factor): ISO from CTD PMID:19909981
- Shh (sonic hedgehog signaling molecule): ISO from CTD PMID:11771942
- Tfam (transcription factor A, mitochondrial): ISO from CTD PMID:28595911
- Pon1 (paraoxonase 1): ISO from CTD PMID:26457621
- Prkn (parkin RBR E3 ubiquitin protein ligase): ISO from CTD PMID:15993444
- Cnr2 (cannabinoid receptor 2): ISO from CTD PMID:27317300
- Fmc1 (formation of mitochondrial complex V assembly factor 1): ISO from CTD PMID:29371327
- Nos2 (nitric oxide synthase 2): ISO from CTD PMID:25634431
- Snca (synuclein alpha): ISO from CTD PMID:34332006

Further genes annotated to more specific terms (4):
Aqp9, Il17a, Ins2, Ptrhd1

Disease: secondary Parkinson disease
Conditions which feature clinical manifestations resembling primary Parkinson's disease that are caused by a known or suspected condition. Examples include parkinsonism caused by vascular injury, drugs, trauma, toxin exposure, neoplasms, infections and degenerative or hereditary conditions. Clinical features may include bradykinesia, rigidity, parkinsonian gait, and masked facies. In general, tremor is less prominent in secondary parkinsonism than in the primary form. (From Joynt, Clinical Neurology, 1998, Ch38, pp39-42)
Identifier: DOID:13548
Synonyms: atherosclerotic parkinsonism; disorder presenting primarily with parkinsonism; secondary Parkinson's disease; secondary parkinsonism; Secondary Vascular Parkinson's Disease; secondary vascular Parkinson disease
Parent terms: is a Parkinsonism; is a neurodegenerative disease
Child terms with annotated genes: NEURODEVELOPMENTAL DISORDER WITH EARLY-ONSET PARKINSONISM AND BEHAVIORAL ABNORMALITIES (1); MPTP Poisoning (3)
